purine nucleoside triphosphate catabolic process
Arabidopsis thaliana, Gene Ontology annotations

The chemical reactions and pathways resulting in the breakdown of purine nucleoside triphosphate, a compound consisting of a purine base linked to a ribose or deoxyribose sugar esterified with triphosphate on the sugar.

Identifier: GO:0009146
Synonyms: purine nucleoside triphosphate breakdown; purine nucleoside triphosphate catabolism; purine nucleoside triphosphate degradation
Parent terms: is a purine nucleoside triphosphate metabolic process; is a nucleoside phosphate catabolic process
Child terms with annotated genes: purine deoxyribonucleoside triphosphate catabolic process (3)
Aspect: biological process
Evidence codes: IBA biological aspect of ancestor

Genes annotated directly (1):
- AT4G13720 (Inosine triphosphate pyrophosphatase family protein): involved in, IBA

Further genes annotated to more specific terms (3):
NUDX1, AT5G40290, AT5G40270
